Pulmonary venous return anomaly
Homo sapiens, Enrichr library Rare Diseases AutoRIF ARCHS4 Predictions

Set type: genes associated with a disease
Resource: https://amp.pharm.mssm.edu/geneshot/

Genes (200):
A1BG A1CF ABCB11 ABCB4 ABCC2 ABCC6 ABCG5 ABCG8 ACOT12 ACOX2 ACSM2A ACSM2B ACSM5 ACSS3 ADH1A ADH4 ADH6 AFM AGT AGXT AGXT2 AHSG AKR1C4 ALB ALDH4A1
AMBP ANG ANGPTL3 AOX1 APOA2 APOA5 APOB APOC1 APOC2 APOC3 APOC4-APOC2 APOF APOH APOM ARG1 ARSL ASGR1 ASGR2 BAAT BHMT BHMT2 C2 C2orf72 C3 C3P1
C4A C4B C4BPA C4B_2 C5 C6 C8A C8B C9 CFB CFHR1 CFHR2 CFHR3 CFHR4 CFHR5 CFI CP CPB2 CPN1 CPN2 CRYAA CYP2A6 CYP2C8 CYP2C9 CYP2D6
CYP2E1 CYP4A11 CYP4A22 CYP8B1 DPYS EHHADH ENTPD5 F10 F11 F12 F13B F2 F5 F7 F9 FETUB FGA FGB FGFR4 FGG FGL1 FMO3 FMO5 FTCD G6PC1
GBP7 GCKR GJB1 GLTPD2 GLUD1 GLYAT GLYATL1 GLYCTK GYS2 HABP2 HAO1 HAO2 HGD HGFAC HMGCS2 HNF4A HP HPD HPN HPR HPX HRG HSD17B6 HYAL1 IGFBP1
INHBC ITIH1 ITIH2 ITIH3 ITIH4 KNG1 MASP2 MAT1A MBL2 MLXIPL MST1 MST1P2 MTND4P20 NR1H4 NR1I2 ORM1 ORM2 OTC PAH PCSK6 PIPOX PLA2G12B PLG PLGLB2 PON1
PROC PRODH2 RBP4 RGN RP11-404G16.2 RP11-903H12.5 RP4-608O15.3 RP5-966M1.6 SAA4 SARDH SEC16B SEMA4G SERPINA1 SERPINA10 SERPINA11 SERPINA4 SERPINA5 SERPINA7 SERPINC1 SERPIND1 SERPINF2 SHMT1 SLC10A1 SLC13A5 SLC17A2
SLC22A1 SLC22A7 SLC25A47 SLC28A1 SLC2A2 SLC38A3 SLC39A14 SLCO1B1 SMLR1 SULT2A1 TAT TDO2 TF TFR2 TM4SF5 TMPRSS6 UGT1A3 UGT1A4 UGT2B10 UGT2B27P UGT2B4 UGT2B7 UNC93A UROC1 VTN
